Gene list: Acanthosis
Species: Homo sapiens
Database: Harmonizome dataset DisGeNET Gene-Phenotype Associations
Link: https://www.disgenet.org/browser/0/1/0/C0221270
Set type: phenotype
Association: gene-phenotype associations curated from genetic association studies
Measurement: genetic association by data aggregation from genome-wide association and other genetic association studies

Genes (37):
AAGAB, AKT1, ALOX12B, ALOXE3, ATP2A2, CARD14, CAST, CERS3, CIB1, CLDN1, CYP4F22, DSG1, DSP, EGFR, ENPP1, EXPH5, GJA1, GJB3, GRHL2, IL1RN, IL36RN, JUP, KDSR, KRT1, KRT10,
KRT13, KRT6C, LIPN, MBTPS2, NIPAL4, NLRP1, POGLUT1, SERPINB7, SERPINB8, SMARCAD1, TGM1, WNT10A
